# Progenitor cell, Pluripotent stem cell

Organism: Homo sapiens
Source: CellMarker 2.0
Tissue: Pluripotent stem cell
Condition: normal

Marker genes (6):
- SOX2 (SRY-box transcription factor 2): experiment (PMID 33470930)
- CENPF (centromere protein F): experiment (PMID 33470930)
- VIM (vimentin): experiment (PMID 33470930)
- ID3 (inhibitor of DNA binding 3): experiment (PMID 33470930)
- MKI67 (marker of proliferation Ki-67): experiment (PMID 33470930)
- TOP2A (DNA topoisomerase II alpha): experiment (PMID 33470930)

Cell Ontology: CL:0011026
Papers: Comparison of induced neurons reveals slower structural and functional maturation in humans than in apes. eLife 2021 (PMID 33470930)
